# GOBP_MESODERMAL_CELL_DIFFERENTIATION

Organism: Mus musculus
Source: MSigDB 2026.2.Mm, GO biological process

mesodermal cell differentiation

Members (29):
Wnt3a Sfrp2 Kdm6b Hoxa11 Nanog Kdm6a Foxf1 Hmga2 Itga3 Inhba Pax2 Six2 Gja1 Itga8 Foxc2 Eya1 Smad1 Pou5f1 Dkk1 Itga2 Itgb3 Fgfr1 Mesp1 Nodal Bmp4
Itgb1 Bmpr1a Taf10 Tal1

Exact source: GO:0048333
